Organism: Drosophila melanogaster
Source: FlyEnrichr library GO Biological Process 2018
Set type: genes annotated to a Gene Ontology biological process

Genes (140):
tio, Elp1, pan, bab1, Hr3, Hel89B, ci, vnd, CG1233, ksr, MED8, dl, TfIIA-L, seq, sev, Scr, Rh6, GATAe, ab, mirr, NFAT, pont, Hsf, sbb, CG10949,
wor, Chi, Ino80, bs, chn, bab2, MED14, tgo, woc, bowl, ash2, kek5, CG17568, E(bx), fkh, da, CG11906, Dif, Ada2b, Rel, salr, mip130, MED11, fd19B, tim,
clos, hry, N, Tet, p38b, Klf15, Mef2, MED10, Rbf, CG10959, HLH54F, MED16, tin, CG1894, CG5846, CG42526, Shc, CG1663, Taf3, Dp, retn, en, abo, d4, Tip60,
br, MED18, CG3847, Sox14, Raf, Rfx, Dfd, pad, Mi-2, Hnf4, MED7, CG17328, scw, Sox15, Ets96B, MED1, kto, asf1, E(spl)mgamma-HLH, Hrs, MED17, CG4872, slbo, TH1, bcd,
disco, CG5808, chm, enok, Bgb, mip120, CG15269, brwl, Elp3, TfIIA-S, H15, bap, hng2, scrt, ap, MED6, Jra, SNCF, Asciz, ftz-f1, Atf3, CtBP, Adf1, Cdk12, D,
E(spl)m7-HLH, ac, CG31875, Axud1, bi, MBD-R2, ct, cbt, Atf-2, MED4, maf-S, sax, CG3726, hng1, MED19

Set: regulation of transcription from RNA polymerase II promoter (GO:0006357)
